Organism: Sus scrofa
Source: Gene Ontology annotations
Aspect: biological process
Evidence codes: IBA biological aspect of ancestor; IEA electronic annotation; ISS sequence or structural similarity

Genes annotated directly (2):
- PDE2A (phosphodiesterase 2A): involved in, ISS
- PDE9A (phosphodiesterase 9A): involved in, IBA; IEA

GO term: cGMP catabolic process
The chemical reactions and pathways resulting in the breakdown of cyclic GMP, guanosine 3',5'-phosphate.
Identifier: GO:0046069
Synonyms: cGMP breakdown; cGMP catabolism; cGMP degradation
Parent terms: is a purine ribonucleotide catabolic process; is a cyclic nucleotide catabolic process; is a cGMP metabolic process
